Organism: Homo sapiens
Source: Harmonizome dataset InterPro Predicted Protein Domain Annotations
Set type: protein domain
Association: protein-protein domain associations by sequence similarity to domain signatures
Measurement: association by computational motif search

Genes (9):
BMP8B, BMP8A, BMP15, INHA, GDF1, BMP2, BMP10, GDF3, GDF2

Set: Inhibin, alpha subunit
Link: https://www.ebi.ac.uk/interpro/entry/IPR002405
